# metallopeptidase activity

Organism: Macaca mulatta
Source: Gene Ontology annotations
Aspect: molecular function
Evidence codes: IBA biological aspect of ancestor; IEA electronic annotation

Catalysis of the hydrolysis of peptide bonds by a mechanism in which water acts as a nucleophile, one or two metal ions hold the water molecule in place, and charged amino acid side chains are ligands for the metal ions.

Genes annotated directly (2):
- ACE2 (angiotensin converting enzyme 2): enables, IEA; IBA
- ACE (angiotensin I converting enzyme): enables, IBA; IEA

Genes annotated directly: enables, IEA (108):
- MMP20 (matrix metallopeptidase 20)
- ADAM18 (ADAM metallopeptidase domain 18)
- MME (membrane metalloendopeptidase)
- ADAMTS12 (ADAM metallopeptidase with thrombospondin type 1 motif 12)
- LTA4H (leukotriene A4 hydrolase)
- TRHDE (thyrotropin releasing hormone degrading enzyme)
- MMP17 (matrix metallopeptidase 17)
- ADAM29 (ADAM metallopeptidase domain 29)
- ADAMTS15 (ADAM metallopeptidase with thrombospondin type 1 motif 15)
- MMP27 (matrix metallopeptidase 27)
- MMP21 (matrix metallopeptidase 21)
- TLL1 (tolloid like 1)
- MMP19 (matrix metallopeptidase 19)
- ADAM8 (ADAM metallopeptidase domain 8)
- MMP1 (matrix metallopeptidase 1)
- ADAMTS14 (ADAM metallopeptidase with thrombospondin type 1 motif 14)
- ADAM21 (ADAM metallopeptidase domain 21)
- ECE1 (endothelin converting enzyme 1)
- ADAM12 (ADAM metallopeptidase domain 12)
- ECEL1 (endothelin converting enzyme like 1)
- ADAMTS10 (ADAM metallopeptidase with thrombospondin type 1 motif 10)
- ERAP2 (endoplasmic reticulum aminopeptidase 2)
- RNPEP (arginyl aminopeptidase)
- LOC702851
- MMP3 (matrix metallopeptidase 3)
- MIPEP (mitochondrial intermediate peptidase)
- ADAMTS7 (ADAM metallopeptidase with thrombospondin type 1 motif 7)
- MMP24 (matrix metallopeptidase 24)
- MMP9 (matrix metallopeptidase 9)
- ADAM23 (ADAM metallopeptidase domain 23)
- MMP7 (matrix metallopeptidase 7)
- DPP3 (dipeptidyl peptidase 3)
- ADAM17 (ADAM metallopeptidase domain 17)
- BMP1 (bone morphogenetic protein 1)
- RNPEPL1 (arginyl aminopeptidase like 1)
- ASTL (astacin like metalloendopeptidase)
- ENPEP (glutamyl aminopeptidase)
- LOC713632 (disintegrin and metalloproteinase domain-containing protein 20-like)
- ADAMTS18 (ADAM metallopeptidase with thrombospondin type 1 motif 18)
- ADAM19 (ADAM metallopeptidase domain 19)
- ADAMTS17 (ADAM metallopeptidase with thrombospondin type 1 motif 17)
- MMEL1 (membrane metalloendopeptidase like 1)
- MEP1A (meprin A subunit alpha)
- DCAF7 (DDB1 and CUL4 associated factor 7)
- NPEPPS (aminopeptidase puromycin sensitive)
- ADAMTS2 (ADAM metallopeptidase with thrombospondin type 1 motif 2)
- ADAMTS5 (ADAM metallopeptidase with thrombospondin type 1 motif 5)
- ADAMTS19 (ADAM metallopeptidase with thrombospondin type 1 motif 19)
- ADAMTS13 (ADAM metallopeptidase with thrombospondin type 1 motif 13)
- LOC713573 (disintegrin and metalloproteinase domain-containing protein 21-like)
- MMP15 (matrix metallopeptidase 15)
- MMP2 (matrix metallopeptidase 2)
- LOC114679594 (disintegrin and metalloproteinase domain-containing protein 20-like)
- ADAMTS16 (ADAM metallopeptidase with thrombospondin type 1 motif 16)
- A0A1D5QP04
- PHEX (phosphate regulating endopeptidase X-linked)
- ADAMTS3 (ADAM metallopeptidase with thrombospondin type 1 motif 3)
- ADAMTS8 (ADAM metallopeptidase with thrombospondin type 1 motif 8)
- PAPPA2 (pappalysin 2)
- MMP14 (matrix metallopeptidase 14)
- COPS5 (COP9 signalosome subunit 5)
- ADAM9 (ADAM metallopeptidase domain 9)
- NLN (neurolysin)
- PAPPA (pappalysin 1)
- ADAM22 (ADAM metallopeptidase domain 22)
- MMP10 (matrix metallopeptidase 10)
- ADAMTS9 (ADAM metallopeptidase with thrombospondin type 1 motif 9)
- MMP28 (matrix metallopeptidase 28)
- MMP12 (matrix metallopeptidase 12)
- ANPEP (alanyl aminopeptidase, membrane)
- ERAP1 (endoplasmic reticulum aminopeptidase 1)
- LOC709999 (disintegrin and metalloproteinase domain-containing protein 1a-like)
- ADAM1 (a disintegrin and metalloproteinase domain 1)
- ADAM2 (ADAM metallopeptidase domain 2)
- ADAMTS20 (ADAM metallopeptidase with thrombospondin type 1 motif 20)
- THOP1 (thimet oligopeptidase 1)
- MEP1B (meprin A subunit beta)
- ADAMTS1 (ADAM metallopeptidase with thrombospondin type 1 motif 1)
- ADAM33 (ADAM metallopeptidase domain 33)
- ECE2 (endothelin converting enzyme 2)
- ADAM20 (ADAM metallopeptidase domain 20)
- ADAM30 (ADAM metallopeptidase domain 30)
- ADAM15 (ADAM metallopeptidase domain 15)
- ADAMDEC1 (ADAM like decysin 1)
- MMP23 (matrix metallopeptidase 23)
- ZMPSTE24 (zinc metallopeptidase STE24)
- ADAM28 (ADAM metallopeptidase domain 28)
- MMP11 (matrix metallopeptidase 11)
- ADAM10 (ADAM metallopeptidase domain 10)
- MMP26 (matrix metallopeptidase 26)
- MMP8 (matrix metallopeptidase 8)
- ADAMTS6 (ADAM metallopeptidase with thrombospondin type 1 motif 6)
- MMP16 (matrix metallopeptidase 16)
- AMZ1 (archaelysin family metallopeptidase 1)
- LNPEP (leucyl and cystinyl aminopeptidase)
- ADAM11 (ADAM metallopeptidase domain 11)
- LVRN (laeverin)
- AMZ2 (archaelysin family metallopeptidase 2)
- A0A5F7ZIX6
- KEL (Kell metallo-endopeptidase)
- AFG3L2 (AFG3 like matrix AAA peptidase subunit 2)
- MMP13 (matrix metallopeptidase 13)
- BRCC3 (BRCA1/BRCA2-containing complex subunit 3)
- TLL2 (tolloid like 2)
- MMP25 (matrix metallopeptidase 25)
- ADAMTS4 (ADAM metallopeptidase with thrombospondin type 1 motif 4)
- AOPEP (aminopeptidase O (putative))
- ADAM7 (ADAM metallopeptidase domain 7)

Further genes annotated to more specific terms (72):
- CPB1 (carboxypeptidase B1)
- PRCP (prolylcarboxypeptidase)
- OMA1 (OMA1 zinc metallopeptidase)
- LMLN (leishmanolysin like peptidase)
- PSMD14 (proteasome 26S subunit, non-ATPase 14)
- CNDP2 (carnosine dipeptidase 2)
- STAMBPL1 (STAM binding protein like 1)
- XPNPEP1 (X-prolyl aminopeptidase 1)
- MATCAP1 (microtubule associated tyrosine carboxypeptidase 1)
- CPA5 (carboxypeptidase A5)
- CPM (carboxypeptidase M)
- DPEP2 (dipeptidase 2)
- MBTPS2 (membrane bound transcription factor peptidase, site 2)
- AEBP1 (AE binding protein 1)
- METAP2 (methionyl aminopeptidase 2)
- AGBL1 (AGBL carboxypeptidase 1)
- AGTPBP1 (ATP/GTP binding carboxypeptidase 1)
- NRDC (nardilysin convertase)
- CPXM2 (carboxypeptidase X, M14 family member 2)
- CPA3 (carboxypeptidase A3)
- YBEY (ybeY metalloendoribonuclease)
- XPNPEP3 (X-prolyl aminopeptidase 3)
- CPA2 (carboxypeptidase A2)
- RCE1 (Ras converting CAAX endopeptidase 1)
- YME1L1 (YME1 like 1 ATPase)
- AGBL2 (AGBL carboxypeptidase 2)
- CPD (carboxypeptidase D)
- LAP3 (leucine aminopeptidase 3)
- CPO (carboxypeptidase O)
- PITRM1 (pitrilysin metallopeptidase 1)
- CPA1 (carboxypeptidase A1)
- EIF3H (eukaryotic translation initiation factor 3 subunit H)
- CPE (carboxypeptidase E)
- XPNPEP2 (X-prolyl aminopeptidase 2)
- PMPCB (peptidase, mitochondrial processing subunit beta)
- NAALAD2 (N-acetylated alpha-linked acidic dipeptidase 2)
- METAP1 (methionyl aminopeptidase 1)
- CPXM1 (carboxypeptidase X, M14 family member 1)
- DPEP1 (dipeptidase 1)
- PEPD (peptidase D)
- METAP1D (methionyl aminopeptidase type 1D, mitochondrial)
- CPQ (carboxypeptidase Q)
- CPB2 (carboxypeptidase B2)
- FOLH1 (folate hydrolase 1)
- VASH1 (vasohibin 1)
- STAMBP (STAM binding protein)
- CPZ (carboxypeptidase Z)
- CIROP (ciliated left-right organizer metallopeptidase)
- UQCRC2 (ubiquinol-cytochrome c reductase core protein 2)
- IDE (insulin degrading enzyme)
- CNDP1 (carnosine dipeptidase 1)
- BEND5 (BEN domain containing 5)
- PREP (prolyl endopeptidase)
- MPND (MPN domain containing)
- ZC3H13 (zinc finger CCCH-type containing 13)
- TRABD2B (TraB domain containing 2B)
- CPN1 (carboxypeptidase N subunit 1)
- SPRTN (SprT-like N-terminal domain)
- TRABD2A (TraB domain containing 2A)
- DNPEP (aspartyl aminopeptidase)
- PMPCA (peptidase, mitochondrial processing subunit alpha)
- DPEP3 (dipeptidase 3)
- CPA6 (carboxypeptidase A6)
- EIF3F (eukaryotic translation initiation factor 3 subunit F)
- MYSM1 (Myb like, SWIRM and MPN domains 1)
- ERMP1 (endoplasmic reticulum metallopeptidase 1)
- VASH2 (vasohibin 2)
- AGBL5 (AGBL carboxypeptidase 5)
- SPG7 (SPG7 matrix AAA peptidase subunit, paraplegin)
- ATP23 (ATP23 metallopeptidase and ATP synthase assembly factor homolog)
- CPA4 (carboxypeptidase A4)
- AGBL3 (AGBL carboxypeptidase 3)

Identifier: GO:0008237
Parent terms: is a peptidase activity
Child terms with annotated genes: metalloendopeptidase activity (109); metalloexopeptidase activity (68); metal-dependent deubiquitinase activity (9)
